# protein phosphatase type 1 complex

Organism: Macaca mulatta
Source: Gene Ontology annotations
Aspect: cellular component
Evidence codes: IBA biological aspect of ancestor; IEA electronic annotation

A protein complex that possesses magnesium-dependent protein serine/threonine phosphatase (AMD phosphatase) activity, and consists of a catalytic subunit and one or more regulatory subunits that dictates the phosphatase's substrate specificity, function, and activity.

Genes annotated directly: part of, IBA; IEA (4):
PPP1R15A, PPP1R15B, PPP1R3B, PPP1R3G

Genes annotated directly: part of, IBA (5):
- PPP1R3A (protein phosphatase 1 regulatory subunit 3A)
- PPP1R3C (protein phosphatase 1 regulatory subunit 3C)
- PPP1R3D (protein phosphatase 1 regulatory subunit 3D)
- PPP1R3E (protein phosphatase 1 regulatory subunit 3E)
- PPP1R3F (protein phosphatase 1 regulatory subunit 3F)

Genes annotated directly: part of, IEA (5):
- SHOC2 (SHOC2 leucine rich repeat scaffold protein)
- MRAS (muscle RAS oncogene homolog)
- PPP1CA (protein phosphatase 1 catalytic subunit alpha)
- HRAS (HRas proto-oncogene, GTPase)
- NCK1 (NCK adaptor protein 1)

Further genes annotated to more specific terms (6):
PPP1CB, PPP1R10, PPP1R12A, PRR3, TOX4, WDR82

Identifier: GO:0000164
Parent terms: is a protein serine/threonine phosphatase complex; part of cytoplasm
Child terms with annotated genes: PTW/PP1 phosphatase complex (7)
